Organism: Homo sapiens
Source: DSigDB
Evidence: text mining of abstracts

Genes named with it (12):
- CSF2 (colony stimulating factor 2): PMID 20433254, 21119097, 24701480, 22951647, 21553481, 23529866
- DENND2B (DENN domain containing 2B): PMID 23345292, 21524980, 19940054, 21398072, 22687512, 23118474
- EMP1 (epithelial membrane protein 1): PMID 23212935, 21328227, 20921318, 23453066, 24459903
- GLI2 (GLI family zinc finger 2): PMID 20385852, 21282430, 20385873, 21186193, 24080479, 23188792
- HBB (hemoglobin subunit beta): PMID 22274702, 20582446, 23918457, 21681075, 24426174, 20795845
- IL6 (interleukin 6): PMID 22290944, 20557833, 21532475, 24685284, 21980070, 23478252
- KSR1 (kinase suppressor of ras 1): PMID 22742879, 21983323, 21625802, 24390863, 22078909, 21286720
- LNPEP (leucyl and cystinyl aminopeptidase): PMID 24721233, 22830638, 20025527, 23698536, 20841419
- MAOB (monoamine oxidase B): PMID 20581320, 23424229, 24694071, 23385213, 21624345, 24379509
- PPIP5K1 (diphosphoinositol pentakisphosphate kinase 1): PMID 23188792, 21976769, 21897707, 23267872, 22615331, 24055218
- SLC9A6 (solute carrier family 9 member A6): PMID 23174097, 21685529, 24582981, 23268104, 24175280, 24809862
- SUMF2 (sulfatase modifying factor 2): PMID 23232438, 23449871, 22532462, 21393182, 22899781, 24092659

Compound: linezolid
